Gene list: Perniosis
Species: Homo sapiens
Database: Enrichr library Rare Diseases GeneRIF ARCHS4 Predictions
Set type: genes associated with a disease
Resource: https://www.ncbi.nlm.nih.gov/gene/about-generif

Genes (200):
ADA2, ADAM8, ADCY7, ADGRE2, ADGRE5, AIF1, AKNA, AOAH, APBB1IP, APOBR, APOL3, ARAP1, ARHGAP25, ARHGAP27, ARHGAP30, ARHGAP4, ARHGAP45, ARHGAP9, ARHGEF1, ARPC1B, ARRB2, B2M, BCL3, CASP1, CASP4,
CCR1, CCR5, CD4, CD48, CD53, CD68, CD86, CDC42SE1, CFP, CLEC12A, CMPK2, CNPY3, CORO1A, CSF2RB, CSK, CTSS, CYBA, CYBB, CYTH1, CYTH4, DDX60L, DHX58, DOCK2, DOCK8, DTX3L,
EFHD2, ELF4, EMILIN2, EPSTI1, EVI2B, FCER1G, FCGRT, FERMT3, FGD2, FGL2, FGR, FMNL1, GBP2, GLIPR2, GMIP, GNAI2, GPSM3, GRK2, GRN, HCK, HCLS1, HELZ2, HLA-A, HLA-B, HLA-DMB,
HLA-DPA1, HLA-DPB1, HLA-DQB1, HLA-DRA, HLA-DRB1, HLA-E, IFI30, IFI35, IFIT2, IFIT3, IKZF1, IL10RA, IL17RA, IL6R, IRAK3, IRF1, IRF5, IRF7, IRF9, ISG20, ITGAL, ITGAX, LAPTM5, LCP1, LCP2,
LGALS9, LILRA1, LILRA6, LILRB1, LILRB2, LILRB3, LILRB4, LITAF, LRRC25, LSP1, LY86, LYN, MAN2B1, MGAT1, MPEG1, MX1, MX2, MYD88, MYO1F, MYO1G, MYO9B, NCF1, NCF2, NCF4, NCKAP1L,
NFKB2, NLRC5, NOD2, OAS1, OAS2, OAS3, OASL, OSCAR, PARP10, PARP12, PARP14, PARVG, PIK3AP1, PIK3CD, PIK3R5, PILRA, PLBD1, PLCB2, PML, PPP1R18, PRKCD, PSTPIP1, PTAFR, PTK2B, PTPN6,
PTPRC, RAC2, RASAL3, RASSF5, RHOG, RIN3, RNF19B, RPS6KA1, RSAD2, SAMD9, SASH3, SBNO2, SECTM1, SELPLG, SHKBP1, SIGLEC1, SIGLEC9, SIPA1, SLC15A3, SMAP2, SP110, SPI1, SQOR, STAT5A, STAT6,
STX11, STXBP2, SYK, TAP1, TBXAS1, TCIRG1, THEMIS2, TLR2, TLR8, TNFAIP2, TNFRSF14, TNFRSF1B, TNFSF13, TNIP1, TRAF1, TRIM22, TRIM25, TYMP, TYROBP, UBA7, UNC93B1, VAV1, VSIR, WAS, WIPF1
